chronic ulcerative colitis; colitis, ulcerative; crohn disease; crohn's disease; inflammatory bowel disease, nos; inflammatory bowel diseases
Homo sapiens, Harmonizome dataset GAD Gene-Disease Associations

disease cluster belonging to disease group immune (Genetic Association Database)

Set type: disease
Association: gene-disease associations curated from genetic association studies
Measurement: genetic association by data aggregation from genome-wide association and other genetic association studies

Genes (14):
ATG16L1 CXCL9 ICAM1 IL10 IL1B IL1RN IL23R NOD2 NOS2 SLC22A4 SLC22A5 TGFB1 TNF TNFSF15
